# Parkinson's disease 4

Organism: Rattus norvegicus
Source: Rat Genome Database disease ontology annotations
Evidence codes: ISO sequence orthology; ISS sequence or structural similarity

A late onset Parkinson disease that has material basis in heterozygous triplication of the SNCA gene, which encodes alpha-synuclein, on chromosome 4q22.

Genes annotated directly (1):
- Snca (synuclein alpha): ISO from CTD; ISO from OMIM; ISO from ClinVar PMID:25741868; 1 more

Identifier: DOID:0060895
Synonyms: autosomal dominant Lewy body Parkinson's disease 4; autosomal dominant Lewy body Parkinson disease 4; autosomal dominant Parkinson's disease 4; autosomal dominant Parkinson disease 4; PARK4
Parent terms: is a autosomal dominant disease; is a late onset Parkinson's disease; is a Lewy body dementia
